Organism: Dictyostelium discoideum
Source: Gene Ontology annotations
Aspect: molecular function
Evidence codes: IBA biological aspect of ancestor; IEA electronic annotation

Genes annotated directly (3):
- DDB_G0286479: enables, IEA; IBA
- pikD: enables, IEA; IBA
- DDB_G0277537: enables, IEA; IBA

GO term: 1-phosphatidylinositol 4-kinase activity
Catalysis of the reaction: a 1-phosphatidyl-1D-myo-inositol + ATP = a 1-phosphatidyl-1D-myo-inositol 4-phosphate + ADP + H+.
Identifier: GO:0004430
Synonyms: phosphatidylinositol 4-kinase activity; PI 4-kinase activity; PI4-kinase activity; PI4K; PI4K-alpha activity; PtdIns-4-kinase activity
Parent terms: is a phosphatidylinositol kinase activity
